KRTAP26-1 (Homo sapiens): relations recorded in curated interaction databases

KRTAP26-1 interacts with ACTMAP (IntAct/BioGRID) [PMID 32296183]; ACY3 (IntAct/BioGRID) [PMID 32296183]; ARID5A (IntAct/BioGRID) [PMID 32296183]; CARD10 (IntAct/BioGRID) [PMID 32296183]; CCNJL (IntAct/BioGRID) [PMID 25416956, 31515488]; CELF5 (IntAct/BioGRID) [PMID 32296183]; CERCAM (IntAct/BioGRID) [PMID 32296183]; CFAP206 (IntAct/BioGRID) [PMID 32296183]; CFTR (IntAct) [PMID 35156780]; COL8A1 (IntAct/BioGRID) [PMID 25416956]; CYSRT1 (IntAct/BioGRID) [PMID 32296183]; DAZAP2 (IntAct/BioGRID) [PMID 32296183]; DTX2 (IntAct/BioGRID) [PMID 25416956]; EFEMP2 (IntAct/BioGRID) [PMID 32296183]; FAM168B (IntAct/BioGRID) [PMID 32296183]; FAM222B (IntAct/BioGRID) [PMID 32296183]; GDPD5 (IntAct/BioGRID) [PMID 25416956, 31515488]; GRN (IntAct/BioGRID) [PMID 25416956, 25910212, 31515488]; HGS (IntAct/BioGRID) [PMID 26871637]; HNF1B (IntAct/BioGRID) [PMID 32296183]; HOXA1 (IntAct/BioGRID) [PMID 25416956, 32296183]; ID3 (IntAct/BioGRID) [PMID 32296183]; INTS11 (IntAct/BioGRID) [PMID 32296183]; KRT34 (IntAct/BioGRID) [PMID 32296183]; KRTAP1-1 (IntAct/BioGRID) [PMID 32296183].
KRTAP26-1 interacts with KRTAP10-1 (BioGRID) [PMID 25416956]; KRTAP10-3 (BioGRID) [PMID 25416956]; KRTAP10-5 (IntAct/BioGRID) [PMID 25416956]; KRTAP10-7 (IntAct/BioGRID) [PMID 32296183]; KRTAP10-9 (IntAct/BioGRID) [PMID 25416956]; KRTAP11-1 (IntAct/BioGRID) [PMID 32296183]; KRTAP12-1 (IntAct/BioGRID) [PMID 32296183]; KRTAP12-2 (IntAct/BioGRID) [PMID 25416956, 32296183]; KRTAP13-2 (IntAct/BioGRID) [PMID 32296183]; KRTAP19-6 (IntAct/BioGRID) [PMID 32296183]; KRTAP19-7 (IntAct/BioGRID) [PMID 32296183]; KRTAP21-2 (IntAct/BioGRID) [PMID 32296183]; KRTAP3-1 (IntAct/BioGRID) [PMID 32296183]; KRTAP3-2 (IntAct/BioGRID) [PMID 25416956]; KRTAP4-12 (IntAct/BioGRID) [PMID 25416956]; KRTAP4-2 (IntAct/BioGRID) [PMID 25416956, 32296183]; KRTAP4-4 (IntAct/BioGRID) [PMID 32296183]; KRTAP4-7 (IntAct/BioGRID) [PMID 25416956]; KRTAP5-6 (IntAct/BioGRID) [PMID 25416956, 32296183]; KRTAP6-1 (IntAct/BioGRID) [PMID 32296183]; KRTAP6-2 (IntAct/BioGRID) [PMID 32296183]; KRTAP6-3 (BioGRID) [PMID 32296183]; KRTAP8-1 (IntAct/BioGRID) [PMID 32296183]; KRTAP9-2 (IntAct/BioGRID) [PMID 25416956, 32296183]; KRTAP9-8 (IntAct/BioGRID) [PMID 32296183].
KRTAP26-1 interacts with LASP1 (IntAct/BioGRID) [PMID 32296183]; LCE2B (IntAct/BioGRID) [PMID 32296183]; MAPKBP1 (IntAct/BioGRID) [PMID 32296183]; MGAT5B (IntAct/BioGRID) [PMID 25416956, 31515488, 32296183]; NBPF19 (BioGRID) [PMID 32296183]; NHLRC4 (IntAct/BioGRID) [PMID 32296183]; NOTCH2NLA (IntAct/BioGRID) [PMID 25416956, 32296183]; NOTCH2NLC (IntAct) [PMID 32296183]; OTX1 (IntAct/BioGRID) [PMID 25416956]; PITX1 (IntAct/BioGRID) [PMID 32296183]; PLA2G10 (IntAct/BioGRID) [PMID 32296183]; PM20D2 (IntAct/BioGRID) [PMID 32296183]; PRR22 (BioGRID) [PMID 32296183]; PRR35 (IntAct/BioGRID) [PMID 32296183]; PSMA3 (IntAct/BioGRID) [PMID 25416956]; RASD1 (IntAct/BioGRID) [PMID 32296183]; RBPMS (IntAct/BioGRID) [PMID 32296183]; RECK (BioGRID) [PMID 32296183]; RHOXF2 (IntAct/BioGRID) [PMID 32296183]; RNF208 (IntAct/BioGRID) [PMID 32296183]; SF1 (IntAct/BioGRID) [PMID 25416956]; SIVA1 (IntAct/BioGRID) [PMID 32296183]; SLC15A2 (IntAct/BioGRID) [PMID 32296183]; SMARCC1 (IntAct/BioGRID) [PMID 32296183]; SMUG1 (IntAct/BioGRID) [PMID 32296183].
KRTAP26-1 interacts with SPAG8 (IntAct/BioGRID) [PMID 32296183]; SPATA12 (IntAct/BioGRID) [PMID 32296183]; SPMIP9 (IntAct/BioGRID) [PMID 32296183]; SSC4D (BioGRID) [PMID 32296183]; STK16 (IntAct/BioGRID) [PMID 25416956]; TEKT3 (IntAct/BioGRID) [PMID 32296183]; TEKT4 (IntAct/BioGRID) [PMID 25416956]; TENT5A (BioGRID) [PMID 32296183]; TFAP2D (IntAct/BioGRID) [PMID 32296183]; TFG (IntAct/BioGRID) [PMID 32296183]; TOX (IntAct/BioGRID) [PMID 32296183]; TRIM42 (IntAct/BioGRID) [PMID 25416956]; TRIP13 (IntAct/BioGRID) [PMID 25416956]; TRIP6 (IntAct/BioGRID) [PMID 25416956]; VASN (IntAct/BioGRID) [PMID 32296183]; VENTX (IntAct/BioGRID) [PMID 32296183]; YTHDF1 (IntAct/BioGRID) [PMID 32296183]; ZNF34 (BioGRID) [PMID 32296183].